Organism: Mus musculus
Source: MSigDB 2026.2.Mm, GO biological process

Members (1448):
Or7e170, Or52x1, Or10n1, Or8b40, Ffar4, Or13e8, Or10z1, Or2t45, Vmn1r175, Or5an9, Or8b4, Or5d35, Car6, Vmn1r4, Or1l4, Vmn1r183, Or8b3, Or51f1, Or6c1, Or9k2, Or5bw2, Or2y15, Vmn1r234, Or4f54, Or10w1,
Cngb1, Or4c119, Or1p1c, Vmn1r119, Or8k25, Tas2r129, Or2b2b, Vmn1r224, Or5p79, Or1n1, Or12d15, Or2d3b, Vmn1r193, Asic3, Or52n4, Or9r7, Or5d20, Or5b12, Or4c10, Or52b3, Or2j6, Or5l13, Or10d4b, Or8h10, Or51ac3,
Or4f14d, Or2d36, Tas2r116, Vmn2r3, Or5m10, Pkd1l3, Or14a256, Or51v8, Or2at4, Or11m3, Or6c216, Or10d4, Vmn2r83, Or56b34, Tas2r139, Or51e2, Or9m1, Or7g32, Or5a3, Or51f1e, Adcy3, Or2ag20, Or5h23, Tas2r109, Or6n1,
Vmn1r191, Vmn1r68, Vmn1r36, Or2y1, Or4k15, Or1j18, Or7g18, Or5d16, Or14c43, Or2y13, Or8d6, Or4d11, Or2z9, Vmn1r238, Vmn1r103, Or7h8, Or4e5, Or52ab4, Or4b1d, Vmn1r168, Or10q1, Or10b1, Or8s2, Or8g51, Tmc4,
Slc24a4, Or6b9, Or52b4i, Or12d12, Or4c11, Or7g26, Or13p3, Or5p60, Or2w1b, Gfy, Or13a17, Or4d2b, Or1s2, Or5an1, Or7g31, Scnn1b, Or10j3b, Or12k5, Or5ac19, Or12e14, Vmn1r38, Or5d40, Rgs21, Or4p21, Vmn1r219,
Or14a258, Tas2r134, Or5d44, Vmn1r226, Or8g23, Vmn1r231, Or4c35, Or4n4, Vmn1r222, Or6a2, Or4k41, Vmn1r41, Or9i1, Or2ag16, Or4a47, Vmn1r213, Or5p63, Slc6a3, Or8b42, Or5p69, Or51i1, Or8g4, Vmn1r27, Or1ad1, Or5p5,
Or4k15c, Or9k7, Tas2r137, Or4b12, Or51g2, Or1o11, Or51l4, Or10a3n, Or5as1, Tas2r126, Or5k8, Vmn1r233, Or8g35, Or4p19, Vmn1r203, Or5h26, Or10h5, Or13a22, Or6c3b, Or1x6, Tas1r3, Vmn1r212, Or2a52, Or8k3b, Or52b4,
Vmn1r32, Or5ae2, Or5k17, Or2y1e, Or11l3, Or8k24, Or4k37, Or4p7, Or2m12, Or6c75, Or10ak14, Or2v1, Vmn1r53, Or52ab7, Or5b118, Or51ah3, Vmn2r81, Or2b7, Or51a6, Or8b47, Or4c102, Or56b1, Or51ab3, Bpifb9a, Or9i2,
Or10ak12, Or6b3, Vmn1r188, Or4c11b, Vmn1r118, Or7e166, Or7g29, Or51b4, Or6k2, Or6c68, Or8g2b, Or13a20, Or52e19, Or10x4, Or14j1, Or52a20, Tas2r122, Or5b112, Or5ap2, Or5k14, Or8g30, Or8b56, Or14c44, Best2, Or10al2,
Or1m1, Or11h6, Or2ag19, Or56a4, Or52d1, Vmn1r16, Or10j27, Or51f5, Vmn1r179, Or14c39, Vmn1r200, Tas2r121, Or10g7, Or5h17, Or5aq1, Gnas, Or4c112, Or10v1, Vmn1r196, Or5w10, Or5t7, Or3a4, Or6c69c, Or11a4, Or8b37,
Or8k37, Or51a25, Or13p10, Or5p80, Or56a41, Or8g26, Or51p1, Vmn1r176, Or10q1b, Or52e8b, Or5h19, Vmn1r18, Or10x1, Or11h7, Vmn1r5, Or8u10, Or4c109, Or13c3, Or52e2, Or5aq7, Or14c46, Vmn1r202, Vmn2r26, Or10q3, Or5bh3,
Vmn1r77, Or12k7, Or5d46, Or4x11, Or2ak7, Or1e1, Vmn1r221, Or2h15, Vmn1r229, Or52d13, Or6aa1, Or3a1b, Or4d10b, Tas2r131, Or5b95, Vmn1r192, Or51k1, Or10ag2, Or11g26, Or5ac17, Or7a35, Or8c13, Or52w1, Or5k15, Or2w6,
Or2t47, Or51h1, Or4k2, Or4c124, Vmn1r64, Gm7609, Or8b35, Or2r3, Or6z7, Or1e32, Vmn1r30, Or51d1, Vmn1r8, Or4l15, Gnb1, Or10w3, Vmn1r257, Or52ab2, Or5bb12, Tas2r103, Or12j5, Or1e34, Or5w1, Lpo, Or5d41,
Or13c7, Or5an1c, Fzd2, Or2g7, Or14c40, Vmn1r37, Or52e3, Or6b2, Or4f14, Tas2r110, Or10ad1b, Or1q1, Or14j2, Or56b2, Nav2, Or10p1, Vmn1r123, Or5b94, Or2ag2b, Vmn1r14, Or4f15, Or4c15b, Vmn1r87, Or5p56, Omp,
Or8u8, Or10j7, Or5d43, Vmn1r157, Or51b6, Or14j4, Or8k33, Or5p76, Or56a5, Ttc8, Or4b1, Or5p51, Or9e1, Or4c110, Or8b3b, Or2f1b, Or5p62, Or8b9, Or51aa2, Or4c108, Or52e19b, Vmn1r117, Or7g27, Or10v5, Or5b108,
Gnat2, Or4k42, Or6k14, Or12d2, Or5p55, Or7g16, Or51e1, Or10am5, Or52s1b, Or1e30, V1ra8, Vmn2r65, Or5p66, Vmn1r205, Igf1, Vmn1r101, Or1j4, Or52b2, Vmn1r84, Vmn1r129, Or9g3, Or8k53, Or6c88, Tas2r135, Or8d1b,
Or10a5, Dmxl2, Vmn1r43, Or13a25, Or13ae2, Or1o3, Or2d4, Or8c10, Or2y1b, Or11g7, Or2y16, Vmn1r69, Or8j3, Or5bb10, Reep2, Or10a3m, Or8k30, P2rx3, Or4n4b, Or8g19, Or8d2b, Or52m1, Or8d23, Or1e29, Or5p70,
Or2f2, Or2v2, Or51i2, Or51r1, Vmn1r201, Or5b104, Or4p8, Asic2, Or2b2, Or52n5, Or6c212, Or5p59, Or10ag52, Or1j12, Or10ak16, Or10c1, Or52r1b, Or5b97, Or8h6, Or8k1, Vmn1r52, Or4f7, Or10ak13, Tas2r105, Or2t43,
Or13j1, Or52s6, Or9a4, Or4c117, Asic1, Or52m2, Or1o2, Vmn1r61, Or6c2, Or8k21, Gnat1, Or6s1, Or5h18, Or6c69b, Or4x13, Or4a81, Or4d1, Gnat3, Or5ak20, Or5g26, Or10d1b, Or4f4b, Nxnl2, Or1j14, Or2o1,
Or6d12, Or5t17, Or9s18, Or6c201, Or4f52, Or14a260, Or5ak23, Or1e16, Vmn1r12, Or52ad1, Tas2r106, Or2a54, Or8b46, Vmn1r177, Or6n2, Or13a28, Vmn1r208, Or7d11, Or9g8, Or51f23b, Or7a41, Or4a2, Or5aq1b, Or1p1, Tas2r117,
Or5ac16, Gucy2d, Or8b1, Or10al4, Or11h23, Or2h1, Or4c122, Or4d10c, Or10aa1, Or4k5, Or2b11, Or7g21, Or10h1b, Or6z5, Or1f12, Or11h4b, Or1b1, Or5ac23, Vmn1r49, Or4e1, Or52e4, Vmn1r207, Or7d10, Or2k2, Or8b57,
Vmn1r220, Or4c125, Or4p20, Or5a1, Or4a27, Or1i2, Vmn1r46, Or8k22, Vmn1r104, Vmn1r40, Vmn1r33, Or10k2, Vmn1r42, Or8g28, Or5d47, Or5ak4, Vmn1r159, Or8g53, Vmn1r73, Or2ak4, Vmn1r62, Or4k36, Or4g16, Rtp2, Vmn1r214,
Taar4, Vmn1r158, Or10a49, Or3a10, Or10v9, Vmn1r235, Vmn1r28, Or10ab5, Vmn1r35, Or2t49, Or8h7, Or10ag53, Or1e21, Or10h28, Vmn1r31, Or13p5, Vmn1r80, Or2a20, Or4c127, Vmn1r26, Tas2r136, Vmn1r195, Gng13, Vmn1r127, Trpv1,
Or6ae1, Or1j17, Or5d3, P2rx2, Or13a1, Vmn1r9, Scnn1a, Or1r1, Or11n2, Or13a27, Or1e31, Or9k2b, Or52a5, Vmn1r66, Vmn1r128, Or4a79, Or13f5, Vmn1r160, Or6c211, Or1ak2, Or4f14b, Or4c111, Or51f1d, Or2p2, Or5k1b,
Vmn1r47, Or10g3, Or51k2, Or7g19, Or8b51, Or2f1, Tas2r114, Or2i1, Or2w4, Vmn1r25, Or4c104, Or2y1g, Or10al5, Or1aa2, Vmn1r236, Or2ak6, Or4f59, Or2y6, Or2y17, Or5b109, Or3a1d, Or5p50, Or5p58, Or4s2b, Or4a76,
Vmn1r13, Or8b55, Or5w13, Or12e1, Or9s14, Or1j19, Or5w16, Or51s1, Or14j7, Vmn1r184, Or1j10, Or51a10, Or12e10, Or56a3, Or10a4, Or1j11, Or5h22, Or51a39, Or8c17, Vmn1r115, Or10h1, Or52e8, Vmn1r227, Vmn1r171, Vmn1r72,
Or2t1, Or52n2, Or13p8, Or6c217, Or1e33, Or6y1, Or2bd2, Or5al5, Vmn1r232, Or2t46, Or2a12, Or5v1b, Or12e7, Or5b107, Or7g25, Or8b12b, Or8b54, Or12d17, Or2y12, Or8g17, Or5w19, Or10ag56, Or56b1b, Or52n2c, Or6z3,
Or10p21, Or6c5, Or4c100, Lef1, Or5t5, Or7c19, Vmn1r63, Or2t29, Or2b4, Or1a1b, Azgp1, Or8c20, Or5d37, Or10d4c, Or4k45, Or52z1, Or6k4, Or4c107, Vmn1r51, Or2aj6, Or5p6, Vmn1r169, Vmn1r209, Or5g29, Calhm1,
Vmn2r82, Or5c1, Or5t9, Or1d2, Or5m9, Or52h9, Or56b35, Tas2r102, Or5b99, Or5p53, Or4f61, Or5b106, Vmn1r211, Vmn1r44, Vmn1r121, Or4z4, Or5p81, Or6p1, Vmn1r11, Or5b105, Or4d2, Or5b120, Bbs1, Pip, Or9s27,
Or2y1c, Or4a69, Or1l8, Sval2, Or5m11, Vmn1r71, Or6c38, Tas2r107, Vmn1r85, Or5g27, Tas2r143, Or4k47, Or2ah1, Or4c58, Or4k49, Vmn1r75, Or8k27, Vmn1r185, Cnga2, Or10ag57, Or4a74, Or2ag1b, Tas2r108, Or4f56, Or5w22,
Or52ae9, Or12e13, Or12j3, Or6c8b, Or11g27, Or10g3b, Or6c214, Or8b39, Vmn1r198, Or6c1b, Or51a7, Or4q3, Or1o4, Vmn1r215, Vmn1r56, Or8c11, Or10a3b, Or10ak8, Vmn1r167, Or8g20, Or6c206, Or2a51, Or52p1, Or7e175, Vmn1r1,
Or2n1b, Or6c209, Or5p57, Or2w3, Vmn2r7, Or5an11, Or8b49, Bpifb9b, Or4c116, Or2a56, Or2b6, Or13a26, Or5m13, Or1e1f, Vmn1r114, Or6c35, Or7e176, Or13a19, Or4a72, Or5o1, Vmn1r189, Or4a71, Or51b17, Or6x1, Or51a24,
Or6c210, Or10d5j, Or2d3c, Or14p1, Or14c41, Or8k18, Or7g33, Or4c15, Or2h2, Or9m2, Or4c103, Tas2r115, Or5ac21, Or5al1, Or8b44, Or2w2, Or4f57, Or5d18, Or8d4, Vmn2r1, Or1e1c, Or10d1c, Or8c9, Or6c65, Or5w12,
Or1f19, Or8h8, Or56a3b, Or5k16, Or5d38, Or2y8, Tas2r138, Or10g1, Or1e23, Or10g1b, Vmn1r39, Or7e174, Or2ag18, Or6c3, Or6f2, Or5d14, Or9g4, Or10a3, Or7a40, Or8i2, Tas2r144, Or52r1, Or2z8, Or5b113, Or4f53,
Or2ad1, Vmn1r125, Or6c213, Or5p73, Or7e168, Or5j3, Or5w1b, Or52j3, Or14a259, Vmn1r21, Or51l14, Vmn1r217, Or5ae1, Or1ad6, Or4k40, Ano9, Or2a57, Or2a7, Or52s1, Vmn1r206, Or11g25, Or14j3, Or2a14, Or6d15, Or6f1,
Or4f62, Or7g30, Or2y11, Or5ac25, Or8g55, Vmn1r174, Or2n1e, Or10d3, Tas2r104, Or2ag13, Vmn1r178, Tas2r124, Or7a37, Vmn1r210, Or10ab4, Or14a257, Or51q1c, Or5v1, Or5k1, Or11j4, Or13d1, Or6c5b, Or7a42, Or10al6, Or4b13,
Or8c15, Tas2r118, Or51v14, Or5b98, Or9m1b, Or5b101, Or4k6, Or4p4, Or7g34, Or5al7, Or13g1, Or52h1, Or8b1b, Or10g9b, Or8b52, Or2n1, Or2j3, Tas2r125, Or1e22, Or8g21, Or1e17, Or51g1, Or52e7, Or8k41, Or8b43,
Or5w8, Or6z6, Pkd2l1, Or5b24, Or8c16, Or4k38, Or8b8, Or52p2, Vmn1r124, Vmn1r86, Or8b1c, Or51b6b, Or5m12, Or2t6, Or8k23, Vmn2r120, Or2r11, Or5aq6, Vmn2r6, Or6b1, Or6c219, Tas2r113, Or8g24, Pde4a, Or14j5,
Drd2, Or7a39, Or5an6, Or7e178, Or13c25, Or52n2b, Or6c7, Or6c6c, Or8s8, Gnal, Vmn1r172, Or4k44, Or5be3, Vmn1r6, Or51f23, Or51a8, Or12j4, Tas1r1, Or10d5, Or5m8, Or5m11b, Or52l1, Or2g1, Or4f58, Or5d45,
Or4c10b, Or2q1, Or5b119, Or10ak11, Or4f60, Or1o1, Or4c99, Or4c123, Mkks, Or1j1, Tas2r123, Or5b122, Or52z13, Itpr3, Or10d1, Or13c7b, Or9s15, Or5k3, Or6b13, Or5al6, Or5ac24, Pde1c, Or6b2b, Or8b12i, Or2z2,
Or52ae7, Or10j2, Or5w14, Or5t18, Or5p78, Or52e15, Or11g2, Or6c66, Or5m3, Or9g20, Vmn1r197, Or4k52, Or9g19, Or5b111, Or13a24, Or4x6, B3gnt2, Or4c106, Vmn1r55, Or1j20, Or4c126, Plcb2, Vmn1r76, Or8k32, Or2h2c,
Or6c69, Or6c74, Or4k48, Or7g17, Or5h25, Or8b101, Or8g2, Or9q2, Vmn1r91, Or10g6, Vmn1r78, Or6c2b, Or4c105, Or51t4, Vmn1r230, Or4k15b, Or52s19, Or8k17, Vmn1r149, Or5m10b, Vmn1r20, Vmn1r173, Or52n20, Or8d2, Or5g9,
Or5a21, Or5w15, Taar7f, Vmn1r81, Or52z14, Or51ag1, Or2t35, Or55b4, Or52h7, Tas2r130, Or52b1, Or7e169, Vmn1r50, Or5w17, Or5b96, Or4c114, Or11q2, Or2aa1, Or4c12b, Vmn1r151, Or7e165, Or12e9, Or4d5, Or8c8, Or52n3,
Or7g35, Or2at1, Or2n1c, Or4c115, Or6c8, Or4d10, Or3a1, Or4p22, Or10aa3, Or8g33, Or6c202, Or6c33, Or4k35, Or8b53, Or13c7d, Or4c3d, Or14c45, Or7d9, Or2ag2, Or1j15, Or4c11c, Or5af2, Or14j9, Or8k38, Or52a5b,
Or5ak22, Or52ac1, Or10ag58, Or10j5, Or6e1, Or8h9, Or4b1b, Or11g24, Or5ac22, Or2aj5, Or6d14, Or5b3, Bbs4, Or10a48, B2m, Or13a21, Vmn1r60, Vmn1r194, Or4c101, Or10ad1, Vmn1r90, Or2ak5, Or1n1b, Or52d3, Or51h5,
Or4a77, Or4a75, Vmn1r58, Or8g34, Or8j3c, Or10g9, Or14j8, Or8g52, Or6c204, Or8b48, Vmn1r29, Or12e8, Or51q1, Or4a39, Or55b3, Or4p18, Or51af1, Or2y14, Vmn1r24, Or52i2, Or52a24, Or8g18, Or5ak25, Or1j13, Vmn1r65,
Or8s16, Vmn1r228, Vmn1r23, Or5an1b, Or5d39, Or10u4, Or12j2, Or5p64, Or2b28, Or3a1c, Or8b50, Or10j3, Vmn1r112, Or8g32, Or13l2, Or8g27, Tas2r140, Or6c70, Vmn1r225, Taar3, Or4l1, Or10p22, Or2y3, Taar5, Or9i16,
Or7g20, Vmn1r59, Or2d2, Or5b123, Or52k2, Or5p61, Or5p68, Or13n4, Or1n2, Or4c29, Or6c6, Or8g54, Or5af1, Vmn1r199, Or5g25, Or2h1b, Or4f6, Or4a78, Or2ag12, Or2w1, Or5m5, Rtp3, Or51m1, Or7g12, Ugt2a1,
Vmn1r237, Vmn1r181, Ric8b, Or2ag17, Or2d2b, Or8k20, Or5t15, Or10ag60, Or2y10, Vmn1r180, Or9a7, Or4a70, Or8w1, Or6c5c, Vmn1r15, Or7a36, Or2t48, Or5e1, Or1j16, Vmn1r94, Or4p23, Or5ac15, Or13c7c, Or7e173, Or5p72,
Or2c1, Tas2r119, Or52z15, Or2ag15, Or11h4, Calhm3, Or4c113, Vmn1r170, Vmn1r218, Pigr, Or5w11, Or4c52, Or6d13, Or9i1b, Or51f2, Or4s2, Or10s1, Or2av9, Or51a43, Or9q1, Or5p52, Or2y1f, Vmn1r45, Cnga4, Or4k77,
Vmn1r113, Or7a38, Or8k16, Or4a67, Ubr3, Or9s13, Or6c76, Or7g22, Or6b6, Or4c120, Vmn1r54, Or13p4, Tas1r2, Vmn1r122, Or7c70, Or8u9, Or5i1, Or4a80, Or2t44, Vmn1r3, Or2t26, Vmn1r74, Or52u1, Or9s23, Or6c207,
Or4c1, Or10al3, Or4a68, Or4m1, Or5l14, Or14j10, Or4c118, Or9i14, Vmn1r116, Or7g23, Or5b21, Or52n4b, Or1e35, Or5au1, Or10ag54, Or12k8, Gjb4, Or10al7, Or6c208, Or10ag59, Vmn1r89, Or1x2, Or5ac20, Vmn1r152, Or4n5,
Or11i1, Or8d1, Or6k6, Or4g17, Or5t16, Vmn2r2, Or8c18, Or4a15, Or51aa5, Vmn1r70, Or1e25, Or2l13b, Or5b121, Or8b41, Or5w18, Or1af1, Cartpt, Or7e177, Or4g7, Or10ak7, Trpa1, Vmn1r120, Or6c203, Or1j21, Or4a66,
Or5p1, Or4k1, Or52a33, Vmn2r4, Scnn1g, Or1ab2, Or9a2, Vmn1r204, Vmn1r34, Or8g36, Or10u3, Vmn1r223, Or5ar1, Vmn1r79, Or4a73, Or5m3b, Or8a1b, Rtp4, Or5p54, Vmn1r57, Or5b12b, Or2l13, Or2r2, Or4c31, Or4d6,
Vmn1r48, Or1ad8, Or8b36, Syt10, Or5w20, Or8g50, Or6c66b, Or8k39, Or8k28, Vmn1r22, Or6z1, Vmn1r67, Or7r1, Or8b12c, Or2a25, Or5an10, Vmn1r142, Vmn1r88, Vmn1r10, Or5ak24, Or5d36, Or51ai2, Or8k3, Or55b10, Or4f14c,
Or9g4b, Vmn1r126, Or14j6, Or2m13, Or6c215, Or10ak9, Or5m13b, Or5m9b, Or2ab1, Or4f47, Or5b102, Or2d3, Or4c3, Or5b117, Or11g1, Or2ag1, Or51a5, Vmn1r82, Or8g37, Vmn1r83, Or8j3b, Or52r1c, Wnt10b, Or6c76b, Rtp1,
Vmn1r7, Or1l4b, Cd36, Or2g25, Or2a5, Or5p4, Or10q12, Or52h2, Or6c205, Or52z12, Vmn1r19, Or5b124, Vmn1r17, Or5g23, Or4k51, Or10ac1, Or10a2, Or2n1d, Or4e2, Or2aj4, Or52e18, Or4c12, Or2w3b, Or5bs2, Or9r3,
Or1e26, Vmn2r5, Or1a1, Or8k35, Or2l5, Or52e5, Or8b38, Or5b116, Or4c121, Vmn1r2, Or8s10, Or8s5, Or5p67, Or7g28, Or12d13, Cnga1, Tas2r120, Or13a18, Or8b12, Or5j1, Or1e19, Or2y1d, Or8k40

Gene set: GOBP_SENSORY_PERCEPTION_OF_CHEMICAL_STIMULUS
sensory perception of chemical stimulus
Exact source: GO:0007606
